Organism: Caenorhabditis elegans
Source: Gene Ontology annotations
Aspect: biological process
Evidence codes: IBA biological aspect of ancestor; IEA electronic annotation; IMP mutant phenotype

Genes annotated directly (3):
- lis-1 (Lissencephaly-1 homolog): involved in, IMP PMID:15331665; IEA
- maph-9 (Protein maph-9): involved in, IEA
- zyg-1 (putative serine/threonine-protein kinase zyg-1): involved in, IMP PMID:11371350

Genes annotated directly: involved in, IBA (5):
- ebp-2 (Calponin homology domain-containing protein)
- ebp-3 (EB1 C-terminal domain-containing protein)
- gip-1 (Gamma tubulin complex component protein N-terminal domain-containing protein;Gamma-tubulin complex component)
- ebp-1 (microtubule End Binding Protein)
- paa-1 (putative serine/threonine-protein phosphatase PP2A regulatory subunit)

Further genes annotated to more specific terms (23):
- bir-1 (Chromosomal passenger complex protein bir-1)
- cdc-14 (Tyrosine-protein phosphatase cdc-14)
- zen-4 (Kinesin-like protein)
- cls-1 (Protein CLASP-1)
- cls-2 (Protein CLASP-2;TOG domain-containing protein)
- bub-1 (Mitotic checkpoint serine/threonine-protein kinase bub-1)
- klp-18 (Kinesin motor domain-containing protein)
- klp-7 (Kinesin-like protein)
- hcp-1 (HoloCentric chromosome binding Protein)
- hcp-4 (HoloCentric chromosome binding Protein)
- csc-1 (Chromosome segregation and cytokinesis defective protein 1)
- hcp-2 (HoloCentric chromosome binding Protein)
- cls-3 (Protein CLASP-3)
- klp-19 (Kinesin-like protein klp-19)
- rsa-1 (Serine/threonine-protein phosphatase 2A regulatory subunit rsa-1)
- air-1 (Aurora kinase)
- klp-15 (Kinesin motor domain-containing protein)
- spd-1 (Protein regulator of cytokinesis 1)
- tpxl-1 (TPX2 domain-containing protein)
- hcp-3 (Histone H3-like centromeric protein hcp-3)
- bmk-1 (Kinesin-like protein)
- air-2 (Aurora/IPL1-related protein kinase 2)
- cyk-4 (Rac GTPase-activating protein 1)

GO term: spindle assembly
The aggregation, arrangement and bonding together of a set of components to form the spindle, the array of microtubules and associated molecules that serves to move duplicated chromosomes apart.
Identifier: GO:0051225
Synonyms: bipolar spindle biosynthesis; bipolar spindle formation; spindle biosynthesis; spindle formation
Parent terms: is a spindle organization; is a membraneless organelle assembly; part of chromosome segregation
Child terms with annotated genes: spindle midzone assembly (12); meiotic spindle assembly (2); mitotic spindle assembly (18)
